Compound: Protein kinase inhibitor H-7
Species: Homo sapiens
Database: Probes & Drugs

Targets (21):
- PRKACB (protein kinase cAMP-activated catalytic subunit beta): biochemical pActivity 5.49
- PRKCZ (protein kinase C zeta): biochemical pActivity 5.22
- LMNA (lamin A/C): biochemical pActivity 4.65
- PRKCB (protein kinase C beta): biochemical pActivity 5.22
- PRKD1 (protein kinase D1): biochemical pActivity 5.22
- PRKCE (protein kinase C epsilon): biochemical pActivity 5.22
- PRKCA (protein kinase C alpha): biochemical pActivity 5.22
- PRKCH (protein kinase C eta): biochemical pActivity 5.22
- PRKCQ (protein kinase C theta): biochemical pActivity 5.22
- PRKCD (protein kinase C delta): biochemical pActivity 5.22
- SMN1 (survival of motor neuron 1, telomeric): biochemical pActivity 4.7
- PRKD3 (protein kinase D3): biochemical pActivity 5.22
- PMP22 (peripheral myelin protein 22): biochemical pActivity 4.22
- ALDH1A1 (aldehyde dehydrogenase 1 family member A1): biochemical pActivity 4.4
- PRKCG (protein kinase C gamma): biochemical pActivity 5.22
- PRKACG (protein kinase cAMP-activated catalytic subunit gamma): biochemical pActivity 5.49
- GMNN (geminin DNA replication inhibitor): biochemical pActivity 4.45
- PRKCI (protein kinase C iota): biochemical pActivity 5.22
- HTT (huntingtin): biochemical pActivity 5.0
- PRKACA (protein kinase cAMP-activated catalytic subunit alpha): biochemical pActivity 5.49
- MTOR (mechanistic target of rapamycin kinase): cellular pActivity 4.8
